Cyclin D1-CDK6 complex
Homo sapiens, Enrichr library Jensen COMPARTMENTS

Set type: proteins located in a subcellular compartment
Resource: http://compartments.jensenlab.org/

Genes (15):
- CCL2 (C-C motif chemokine ligand 2)
- CCND1 (cyclin D1)
- CCND3 (cyclin D3)
- CDK2 (cyclin dependent kinase 2)
- CDK4 (cyclin dependent kinase 4)
- CDK6 (cyclin dependent kinase 6)
- CDKN1A (cyclin dependent kinase inhibitor 1A)
- CDKN1B (cyclin dependent kinase inhibitor 1B)
- CDKN2A (cyclin dependent kinase inhibitor 2A)
- CLCN3 (Cl-/H+ antiporter 3)
- NFATC1 (nuclear factor of activated T cells 1)
- PAK1 (p21 (RAC1) activated kinase 1)
- PKN1 (protein kinase N1)
- TAF9 (TATA-box binding protein associated factor 9)
- WWOX (WW domain containing oxidoreductase)
